Cephalophus dorsalis: curated Gene Ontology annotations
Source: UniProt-GOA
Evidence codes: ISS sequence or structural similarity

mitochondrial inner membrane (cellular component, GO:0005743)
- MT-CYB (Cytochrome b): located in, ISS
